Set: Heart - Left Ventricle Female 50-59
Species: Homo sapiens
Database: Enrichr library GTEx Tissues V8 2023
Set type: genes expressed above or below average in a tissue or tissue sample
Resource: https://gtexportal.org/home/

Up-regulated or higher (100):
- ACO2 (aconitase 2)
- ACTC1 (actin alpha cardiac muscle 1)
- ASB18 (ankyrin repeat and SOCS box containing 18)
- B3GALT2 (beta-1,3-galactosyltransferase 2)
- BCO2 (beta-carotene oxygenase 2)
- BSG (basigin (Ok blood group))
- BZW2 (basic leucine zipper and W2 domains 2)
- CASQ2 (calsequestrin 2)
- CCDC141 (coiled-coil domain containing 141)
- CDH2 (cadherin 2)
- CHCHD10 (coiled-coil-helix-coiled-coil-helix domain containing 10)
- CKMT2 (creatine kinase, mitochondrial 2)
- COQ10A (coenzyme Q10A)
- COX5A (cytochrome c oxidase subunit 5A)
- COX7A1 (cytochrome c oxidase subunit 7A1)
- COX7B (cytochrome c oxidase subunit 7B)
- CPT1B (carnitine palmitoyltransferase 1B)
- CRYAB (crystallin alpha B)
- CSDC2 (cold shock domain containing C2)
- CSRP3 (cysteine and glycine rich protein 3)
- DAND5 (DAN domain BMP antagonist family member 5)
- DDO (D-aspartate oxidase)
- DECR1 (2,4-dienoyl-CoA reductase 1)
- EIF1B (eukaryotic translation initiation factor 1B)
- ETFDH (electron transfer flavoprotein dehydrogenase)
- FABP3 (fatty acid binding protein 3)
- FBXO40 (F-box protein 40)
- FGF18 (fibroblast growth factor 18)
- FHL2 (four and a half LIM domains 2)
- FHOD3 (formin homology 2 domain containing 3)
- FITM2 (fat storage inducing transmembrane protein 2)
- GJA3 (gap junction protein alpha 3)
- GOT1 (glutamic-oxaloacetic transaminase 1)
- HADHB (hydroxyacyl-CoA dehydrogenase trifunctional multienzyme complex subunit beta)
- HHATL (hedgehog acyltransferase like)
- HRC (histidine rich calcium binding protein)
- HSPB3 (heat shock protein family B (small) member 3)
- HSPB7 (heat shock protein family B (small) member 7)
- ITGB1BP2 (integrin subunit beta 1 binding protein 2)
- KLHL31 (kelch like family member 31)
- KLHL7 (kelch like family member 7)
- LDHB (lactate dehydrogenase B)
- LRRC10 (leucine rich repeat containing 10)
- LSMEM2 (leucine rich single-pass membrane protein 2)
- MAPKAPK3 (MAPK activated protein kinase 3)
- MDH1 (malate dehydrogenase 1)
- MFN2 (mitofusin 2)
- MLYCD (malonyl-CoA decarboxylase)
- MPC1 (mitochondrial pyruvate carrier 1)
- MT1HL1 (metallothionein 1H like 1)
- MTUS2 (microtubule associated scaffold protein 2)
- MYBPC3 (myosin binding protein C3)
- MYH7 (myosin heavy chain 7)
- MYH7B (myosin heavy chain 7B)
- MYL2 (myosin light chain 2)
- MYL3 (myosin light chain 3)
- MYLK3 (myosin light chain kinase 3)
- MYOM2 (myomesin 2)
- MYOZ2 (myozenin 2)
- MYZAP (myocardial zonula adherens protein)
- NDUFA1 (NADH:ubiquinone oxidoreductase subunit A1)
- NDUFAB1 (NADH:ubiquinone oxidoreductase subunit AB1)
- NEBL (nebulette)
- NKX2-5 (NK2 homeobox 5)
- OGDH (oxoglutarate dehydrogenase)
- OXCT1 (3-oxoacid CoA-transferase 1)
- PDE1C (phosphodiesterase 1C)
- PDHA1 (pyruvate dehydrogenase E1 subunit alpha 1)
- PKP2 (plakophilin 2)
- PLCXD3 (phosphatidylinositol specific phospholipase C X domain containing 3)
- PLN (phospholamban)
- POPDC2 (popeye domain cAMP effector 2)
- PPM1K (protein phosphatase, Mg2+/Mn2+ dependent 1K)
- PXDNL (peroxidasin like)
- RBM20 (RNA binding motif protein 20)
- RD3L (RD3 like)
- RYR2 (ryanodine receptor 2)
- S100A1 (S100 calcium binding protein A1)
- SCN5A (sodium voltage-gated channel alpha subunit 5)
- SDHA (succinate dehydrogenase complex flavoprotein subunit A)
- SGCG (sarcoglycan gamma)
- SLC16A7 (solute carrier family 16 member 7)
- SLC25A30 (solute carrier family 25 member 30)
- SLC25A4 (solute carrier family 25 member 4)
- SLC41A1 (solute carrier family 41 member 1)
- SLC4A3 (solute carrier family 4 member 3)
- SLC8A1 (solute carrier family 8 member A1)
- SMCO1 (single-pass membrane protein with coiled-coil domains 1)
- SMPX (small muscle protein X-linked)
- SMYD2 (SET and MYND domain containing 2)
- TCF15 (transcription factor 15)
- TECRL (trans-2,3-enoyl-CoA reductase like)
- TENM2 (teneurin transmembrane protein 2)
- TMEM182 (transmembrane protein 182)
- TNNI3 (troponin I3, cardiac type)
- TNNI3K (TNNI3 interacting kinase)
- TNNT2 (troponin T2, cardiac type)
- TPM1 (tropomyosin 1)
- UNC45B (unc-45 myosin chaperone B)
- UQCRC1 (ubiquinol-cytochrome c reductase core protein 1)
